# melanocyte migration

Organism: Danio rerio
Source: FishEnrichr library Phenotype GeneRIF Predicted zscore
Set type: genes predicted for the term from their co-expression with genes already linked to it

Genes (84):
actl6a ajuba akap12b amotl2a arf1 bms1 ccnd1 cdk2 cdt1 chrd ctcf ctnna1 cxcl12b ddx39ab ddx46 dhx16 dvl2 efnb2b elavl1a ephb4b esco2 etv4 fbl fgfr1a foxa3
fzd7a fzd7b gar1 gata6 gh1 gna13b gpc4 gsc gspt1l hcfc1a hdac1 hes3 id1 ism1 itga5 kri1 lfng lft1 lft2 metap2b mitfa ncaph nog1 nom1 noto
nucleolin paics pcdh18b pes1 plin6 pmela pou5f3 pwp2h rac1a rad21a rbmx ror2 ryk sae1 sall4 selenoh slc43a1a slc45a2 smarca4a smo smtlb snai1a snu13b sox11b ssrp1a
stm tbx16 tdgf1 tp53 vangl2 wls wnt5b yap1 ybx1
